Organism: Mus musculus
Source: Mouse Genome Informatics, Mammalian Phenotype annotations of single-gene genotypes

Genes whose perturbation gives this phenotype (4):
- Mir145a (microRNA 145a): Mir145a<tm1Eno>/Mir145a<tm1Eno> PMID:19720868
- Mirc32: Mirc32<tm1.2Eno>/Mirc32<tm1.2Eno> PMID:19720868; Mirc32<tm1Thbr>/Mirc32<tm1Thbr> PMID:19690389
- Ntf3 (neurotrophin 3): Ntf3<tm1Par>/Ntf3<tm1Par> PMID:8841198
- Smad5 (SMAD family member 5): Smad5<tm1Cxd>/Smad5<tm1Cxd> PMID:10079220

Phenotype: vascular smooth muscle hypotrophy
decrease in size or thickness of the smooth muscle of the vascular wall
Identifier: MP:0002976
Parent terms: is a abnormal vascular smooth muscle morphology
